HNSCC
Homo sapiens, PTMsigDB

Category: disease-associated sites curated by PhosphoSitePlus

Proteins with sites that go up (23):
- MAP2K1 (mitogen-activated protein kinase kinase 1): S222 up; S218 up; PMID 21281788
- BAD (BCL2 associated agonist of cell death): S99 up; PMID 21281788
- CHEK2 (checkpoint kinase 2): S33 up; S35 up; PMID 21281788
- RPS6KA1 (ribosomal protein S6 kinase A1): S380 up; PMID 21281788
- STAT3 (signal transducer and activator of transcription 3): S727 up; Y705 up; PMID 21281788
- STK11 (serine/threonine kinase 11): S334 up; PMID 21281788
- BRAF (B-Raf proto-oncogene, serine/threonine kinase): S446 up; PMID 21281788
- EIF4EBP1 (eukaryotic translation initiation factor 4E binding protein 1): S65 up; PMID 21281788
- PRKCZ (protein kinase C zeta): T410 up; PMID 21281788
- PRKCI (protein kinase C iota): T412 up; PMID 21281788
- PLCG1 (phospholipase C gamma 1): Y783 up; PMID 21281788
- MTOR (mechanistic target of rapamycin kinase): S2448 up; PMID 21281788
- IRS1 (insulin receptor substrate 1): S616 up; PMID 21281788
- PDHA1 (pyruvate dehydrogenase E1 subunit alpha 1): S232 up; PMID 27498883
- SMAD2 (SMAD family member 2): S465 up; S467 up; PMID 21281788, 35022323
- RB1 (RB transcriptional corepressor 1): T356 up; PMID 26265441
- PKM (pyruvate kinase M1/2): Y105 up; PMID 35054968
- CHEK1 (checkpoint kinase 1): S345 up; PMID 21281788
- NFKBIA (NFKB inhibitor alpha): S32 up; PMID 21281788
- TP73 (tumor protein p73): T27 up; PMID 25379016
- EIF4E (eukaryotic translation initiation factor 4E): S209 up; PMID 21281788
- PTTG1 (PTTG1 regulator of sister chromatid separation, securin): T60 up; PMID 30154144
- AURKA (aurora kinase A): S51 up; PMID 17895985

Proteins with sites that go down (12):
- AKT1 (AKT serine/threonine kinase 1): S473 down; T308 down; PMID 21281788
- CTNNB1 (catenin beta 1): S45 down; T41 down; PMID 21281788
- ERBB2 (erb-b2 receptor tyrosine kinase 2): Y1248 down; PMID 21281788
- ERBB3 (erb-b2 receptor tyrosine kinase 3): Y1289 down; PMID 21281788
- FOXO1 (forkhead box O1): T24 down; PMID 21281788
- FOXO3 (forkhead box O3): T32 down; PMID 21281788
- GAB1 (GRB2 associated binding protein 1): Y627 down; PMID 21281788
- KDR (kinase insert domain receptor): Y951 down; Y996 down; PMID 21281788
- MAPK3 (mitogen-activated protein kinase 3): T202 down; Y204 down; PMID 21281788
- RPS6KB1 (ribosomal protein S6 kinase B1): T412 down; S394 down; PMID 21281788
- SHC1 (SHC adaptor protein 1): Y427 down; PMID 21281788
- STAT5A (signal transducer and activator of transcription 5A): Y694 down; PMID 21281788
